Gene set: EXT1
Species: Homo sapiens
Database: Enrichr library BioPlex 2017
Set type: proteins that physically interact with the named protein or belong to its complex
Resource: http://bioplex.hms.harvard.edu/

Genes (18):
B3GNT1, CD79B, CRP, ERGIC3, EXT2, GAA, MPPE1, NAAA, NRROS, PEX19, PLAUR, PTCH1, SCGB2A2, SLC39A5, SYNE4, SYP, TFR2, TOR1AIP2
